Organism: Homo sapiens
Source: ChEA3 tissue library, skin
Content: genes co-expressed with the factor in samples of this tissue

Co-expressed genes (300):
OR10AH1P, IL6RP1, ABHD17AP9, AQP12A, DEFB103B, TRBV23OR9-2, MCCD1P2, DEFB103A, OR1M1, RP1-43O17.2, CRP, OR4C48P, AC091813.2, IGSF23, DEFB128, RP11-467L19.6, KRT8P19, OR8K3, FGA, RP11-392L5.2, NEUROG3, IGLV3-2, TMEM248P1, HSPD1P10, PLCXD2,
RNASE7, RP11-62C3.10, RP11-356O22.4, OR7G1, RP11-113D6.3, RNF223, RP4-743O11.1, FGB, RP4-539M6.18, VPREB1, CREB3L3, ATP5PD, GSX2, IHH, PKD2L1, OR4C50P, OR7E41P, OR11H5P, PNP, EPS8L3, DUX4L29, PRODH2, CH17-60O17.1, RP11-18M17.1, VTN,
SLAMF6P1, OR52E1, LCE4A, RP11-1134I14.6, LCE1B, SLC2A2, SERPINC1, ZNRF4, PRR9, RP11-335M9.1, CTD-2410N18.5, AKR1D1P1, HNF1A, AP000322.53, CH507-396I9.3, GSTA2, AGT, ARC, ATP5MGP5, KCNK16, CTC-273B12.7, LYZL6, LL22NC03-24A12.9, NIP7P2, FAM90A18,
FAM90A19, RP11-476I15.6, RP11-22N12.2, HNF4A, URAD, ABCB1, KLK9, OR4C46, HMOX1, SPANXN3, FOXA3, PLA2G12B, CTD-2533G20.1, PPBPP1, GSTA10P, MSMP, OR7D1P, HMGA1P7, VN1R69P, APOA1, RP11-281H11.2, USP9YP15, C8G, OR2B3, SYCN,
IFNL3P1, SPANXA1, SPANXA2, XPNPEP2, SLC25A18P1, ACTRT2, RP11-529P9.1, CLDN17, RASD2, AKR7A3, AC078974.2, TRBV12-5, MARK2P8, OR4K5, RP11-321E2.7, OR1D2, FOXD1, SLC6A13, CYP2A6, UGT1A9, TM4SF4, HLA-DQB3, ADAD1P2, LCE2C, IQCF4P,
DUX4L45, OR5M2P, EIF4HP1, TNRC18P1, C16orf78, LBP, AC006987.5, AL008723.1, RAET1M, OACYLP, APOC3, RPS21P8, EIF4A1, ERICH4, OR4N5, AC079354.6, TPPP2, DDN, KRT17P6, FCHSD1, RP11-56P9.8, CGB3, RNF103-CHMP3, RP11-704M14.2, FGL1,
RP11-496I2.5, FBP2P1, SATL1, RPS20P23, MTCYBP31, RP11-583F24.3, KB-1183D5.16, CTB-52I2.4, CLLU1-AS1, THAP12P3, AC007322.1, OR8U3, TAGLN3, RP11-324J13.3, AC009892.9, CTB-60B18.17, RP11-697G4.4, TCP11, KRTAP19-6, GU182353.1, RP11-411B10.5, FAM81A, HAO1, RP4-717M23.2, RP11-321E2.8,
ACP7, MYCLP2, POU5F1P2, SAA1, DIO1, PSG7, UNC93B7, CRYGA, C19orf81, RP11-427G18.1, RP11-118B18.3, RP11-759A9.2, OR5B19P, SERPINA1, AC108059.1, AQP8, RP11-713P14.1, MAP1LC3B2, FXYD6P1, OR6N2, RP11-564P9.1, CSKMT, FAM90A16, CGB2, VSTM2B,
CEACAM18, BBC3, PRAMEF33, IFNWP15, MAGEB6B, NDUFS5P4, C1QL1P1, OR10G1P, BPIFB5P, TAAR6, FAM8A3P, RP11-15E18.3, RP11-528A4.3, BPNT1, DUSP21, RP11-20B24.3, RIPPLY1, GAS2L1P1, CBX1P4, AC110754.3, NR0B2, KRTAP6-3, DDX39BP2, CHTF8P1, PRAMEF2,
HNRNPA1P27, RP11-395N6.4, IL38, LCE2D, IL19, LCE3E, HABP2, RP11-863N1.4, UGT1A2P, TRAV8-7, GLA, GJA8, IQCJ-SCHIP1, PCMTD1P2, AK4P3, IGKV1OR2-1, IGLL4P, RP5-965K10.3, RP11-368M16.7, MTND3P24, AC010086.5, RP11-103C3.2, FBXW4P1, CRIPTOP7, HPRT1P3,
AMOT, SCX, LA16C-60H5.7, RP13-16H11.9, PSMB11, SH2D1B, ZNF877P, CDY22P, IRS4, FTCD, RBP4, RP11-118M12.1, PPP1R1AP2, FBXL21P, RP11-536C10.2, RPS2, COX6A1P2, HDAC1, GLUD1P9, NEU1, CKBP1, ANKRD63, DPP3P2, SEC13P1, OASL,
RP11-676B18.2, HES4, C7orf57, GS1-304P7.2, RELT, PRAMEF27, TRMT112P4, GHRH, RP11-345P4.11, RP11-812E19.5, RP11-104H15.12, NTF6A, CTB-60B18.6, RNF122, ESX1, RP11-419M24.2, XKRYP6, RP11-630H24.4, AC105443.2, ST13P12, CTA-85E5.7, OR2L13, RNASE13, RP11-506B6.5, JSRP1

Transcription factor: FEV (FEV transcription factor, ETS family member)
